# nuclear type mitochondrial complex I deficiency 10

Organism: Drosophila melanogaster
Source: Alliance of Genome Resources disease annotations
Evidence codes: IEA electronic annotation

A nuclear type mitochondrial complex I deficiency that has material basis in homozygous or compound heterozygous mutation in the NDUFAF2 gene on chromosome 5q12.1.

Associated genes (1):
- CG43346 (uncharacterized protein): implicated via orthology, IEA based on NDUFAF2 (Hsa)

Identifier: DOID:0112075
Synonyms: MC1DN10; NDUFAF2-RELATED DISORDER
Parent terms: is a autosomal recessive disease; is a nuclear type mitochondrial complex I deficiency
